Gene list: GOBP_IMMATURE_T_CELL_PROLIFERATION_IN_THYMUS
Species: Mus musculus
Database: MSigDB 2026.2.Mm, GO biological process
Description: immature T cell proliferation in thymus
Exact source: GO:0033080

Members (12):
- Bmi1 (Bmi1 proto-oncogene, polycomb ring finger)
- Ihh (Indian hedgehog)
- Il1a (interleukin 1 alpha)
- Wnt4 (WNT family member 4)
- Shh (sonic hedgehog signaling molecule)
- Foxp3 (forkhead box P3)
- Tmem131l (transmembrane 131 like)
- Cdkn2a (cyclin dependent kinase inhibitor 2A)
- Cd1d1 (CD1d1 antigen)
- Erbb2 (erb-b2 receptor tyrosine kinase 2)
- Il1b (interleukin 1 beta)
- Bmp4 (bone morphogenetic protein 4)
